Organism: Danio rerio
Source: Alliance of Genome Resources disease annotations
Evidence codes: IEA electronic annotation

Associated genes (1):
- eif3f (eukaryotic translation initiation factor 3, subunit F): implicated via orthology, IEA based on EIF3F (Hsa)

Disease: autosomal recessive intellectual developmental disorder 67
An autosomal recessive intellectual developmental disorder that has material basis in homozygous mutation or compound heterozygous mutation in the EIF3F gene on chromosome 11p15.
Identifier: DOID:0081228
Synonyms: EIF3F-RELATED CONDITION; Mental Retardation, Autosomal Recessive 67; MRT67
Parent terms: is a autosomal recessive intellectual developmental disorder
